Organism: Homo sapiens
Source: ENCORI (starBase), predicted sites supported by Argonaute CLIP-seq

Targets (1900):
AAK1, ABCA1, ABCE1, ABCG1, ABHD10, ABHD12, ABHD2, ABHD3, ABHD5, ABI2, ABL2, ABLIM1, ABLIM3, ABRAXAS2, AC093884.1, AC099811.2, AC104452.1, AC120057.2, AC132217.2, ACADSB, ACADVL, ACBD3, ACBD5, ACSL4, ACTL6A,
ACVR2B, ACVRL1, ADAM19, ADAM9, ADAR, ADARB1, ADCY2, ADCY6, ADD1, ADGRD1, ADIPOR2, ADORA2B, ADPRHL1, ADRB1, AEBP2, AEN, AFF1, AGFG2, AGO1, AGTPBP1, AHI1, AHNAK, AHR, AHRR, AKAP11,
AKAP5, AKAP9, AKIRIN1, AKR7A2, AKT1, AKTIP, AL031708.1, AL121758.1, AL135905.2, AL136295.5, AL139011.2, AL162417.1, AL445685.3, AL603832.3, ALCAM, ALDH1A3, ALDH1L2, ALDH3A2, ALDH5A1, ALG6, ALKBH5, ALPP, AMOTL1, AMPD2, ANAPC15,
ANGEL2, ANK2, ANKFY1, ANKH, ANKIB1, ANKMY2, ANKRD13C, ANKRD17, ANKRD29, ANKRD50, ANKRD52, ANKRD54, ANKRD9, ANO6, AP000781.2, AP001273.2, AP1G1, AP1S3, AP2B1, AP3B1, AP5B1, AP5S1, APCDD1, APH1A, APMAP,
APP, APPBP2, APPL1, AQP1, ARCN1, AREL1, ARF3, ARFGAP2, ARFGEF2, ARHGAP1, ARHGAP12, ARHGAP24, ARHGAP29, ARHGAP31, ARHGAP35, ARHGAP42, ARHGAP5, ARHGEF17, ARHGEF18, ARHGEF3, ARID4A, ARID4B, ARID5B, ARK2N, ARL1,
ARL13B, ARL4A, ARL4C, ARL6IP1, ARL8B, ARMC5, ARNT2, ARPP19, ARPP21, ASAP2, ASB1, ASB6, ASF1A, ASF1B, ASXL2, ATAD2, ATF5, ATF7, ATG101, ATG12, ATG16L1, ATG2A, ATG2B, ATL3, ATM,
ATMIN, ATP11B, ATP13A3, ATP2B1, ATP2B4, ATP2C1, ATP6V0A2, ATP6V0E1, ATP6V1C1, ATP6V1D, ATP8B1, ATRN, ATXN1, ATXN1L, ATXN3, AZIN1, BACE1, BACH1, BAG5, BAHD1, BAMBI, BAZ1B, BAZ2A, BBX, BCCIP,
BCL11B, BCL2L11, BCL2L2, BCL7A, BCOR, BDKRB2, BECN1, BEND4, BEND7, BFAR, BHLHE41, BICD2, BIRC5, BIRC6, BLCAP, BMP6, BMPR2, BNC2, BNIP2, BNIP3L, BRF1, BRMS1L, BROX, BRWD1, BSCL2,
BTBD10, BTBD7, BTF3L4, BTG1, BTG3, BTN3A1, BUD23, C18orf32, C2CD2, C3orf38, C3orf52, C5, C5orf24, C6orf120, C9orf40, CAAP1, CABLES1, CACUL1, CADM2, CALCOCO2, CALD1, CALU, CAMK2N1, CAMK2N2, CAMSAP2,
CAMTA1, CAMTA2, CANX, CAPN15, CAPN7, CAPNS1, CAPRIN1, CAPRIN2, CAPZA1, CARD8, CARHSP1, CASP2, CASP7, CASP8, CAV1, CBFB, CBX1, CBX6, CBX7, CCDC137, CCDC14, CCDC3, CCDC32, CCDC47, CCDC6,
CCDC71L, CCDC88A, CCDC93, CCND1, CCND2, CCNG2, CCNI, CCNJ, CCP110, CCS, CCSAP, CCSER2, CD164, CD274, CD44, CD46, CD69, CD99L2, CDC23, CDC37L1, CDC42BPB, CDC42EP3, CDC50A, CDCA7L, CDH13,
CDK12, CDK2, CDK2AP2, CDK6, CDKN1A, CDKN2B, CDS1, CDV3, CEBPZOS, CELF1, CELF2, CELSR2, CEMIP2, CENPN, CENPQ, CEP120, CEP164, CEP170, CEP170B, CEP192, CEP350, CEP55, CEP57, CEP97, CERCAM,
CERS6, CFL2, CHAF1A, CHD2, CHD5, CHD9, CHERP, CHIC1, CHML, CHMP3, CHRM2, CHRNA2, CHST3, CHTOP, CHURC1, CIP2A, CIPC, CIT, CLCC1, CLCN6, CLDN12, CLIC4, CLIP4, CLOCK, CLSTN1,
CLTC, CLUH, CMKLR1, CMPK1, CMTM3, CMTM4, CMTM6, CMTR2, CNIH1, CNNM3, CNOT12, CNOT4, CNOT6, CNOT6L, CNOT7, CNTNAP2, COA5, COL4A2, COMMD6, COMMD7, COPS3, COQ7, COX10, COX15, COX20,
COX7A2L, CPD, CPEB2, CPNE1, CPOX, CR2, CRAMP1, CRCP, CREB1, CREB3L2, CREB5, CREBRF, CREBZF, CRIM1, CRK, CRKL, CROT, CRTC2, CRY2, CRYBG3, CSDE1, CSF1, CSGALNACT1, CSNK1A1, CSNK1G1,
CSRNP1, CSRNP3, CSTB, CTDSPL, CTDSPL2, CTSA, CTSB, CTSS, CUL1, CUL3, CUX1, CUX2, CX3CL1, CXCL6, CXCL8, CYB5B, CYB5R3, CYB5R5, CYBRD1, CYP26B1, DAB2, DAD1, DAZAP2, DCAF1, DCAF7,
DCAF8, DCBLD2, DCLRE1B, DCTN4, DCUN1D1, DCUN1D3, DCUN1D4, DDHD1, DDI2, DDIAS, DDOST, DDX3X, DDX3Y, DDX5, DDX56, DDX6, DEDD, DEF8, DEK, DENND10, DENND11, DENND5B, DERL2, DGCR8, DGKE,
DHDDS, DHX40, DHX9, DICER1, DIDO1, DKK1, DKK3, DLG3, DLG5, DMRT3, DMRTA2, DMXL1, DNAJA1, DNAJA2, DNAJB9, DNAJC27, DNAJC5, DNAJC9, DNASE2, DNM1L, DORIP1, DPP8, DPYSL2, DST, DSTYK,
DTX3L, DUSP2, DUSP22, DUSP3, DUT, DYNC1LI2, DYNLT1, DYNLT3, DYRK2, E2F1, E2F2, E2F3, E2F7, ECHDC1, ECT2, EDA2R, EDEM1, EEA1, EEF2K, EEIG1, EEIG2, EFCAB14, EFNA5, EFNB1, EFR3A,
EGLN3, EIF1AD, EIF2S1, EIF4A2, EIF4B, EIF4EBP2, EIF4G2, EIF5A2, ELAVL2, ELK3, ELK4, ELOVL6, EMSY, ENPP4, ENPP5, ENTPD4, ENTPD5, EPAS1, EPC1, EPC2, EPHA2, EPHA4, EPHA7, EPHB4, EPS8,
ERAP1, ERBB3, ERBIN, ERC1, ERCC4, ERCC6, EREG, ERGIC1, ERO1A, ERO1B, ESR1, ESRP1, ETF1, ETNK1, ETV1, EXOC4, EXOC8, EZH1, EZH2, EZR, F2R, F3, FAABTP, FAF2, FAM110C,
FAM117A, FAM120A, FAM120C, FAM13A, FAM13B, FAM168B, FAM169A, FAM199X, FAM219B, FAM222B, FAM3A, FAM3C, FAM78A, FAM8A1, FANCM, FASTK, FBH1, FBLN1, FBXL18, FBXL3, FBXL5, FBXO10, FBXO11, FBXO21, FBXO28,
FBXO31, FBXO45, FBXW11, FBXW2, FCHO2, FEM1B, FEM1C, FEZ2, FGD4, FGFR1, FHIP2A, FHIP2B, FICD, FIGNL1, FITM2, FJX1, FKBP14, FKBP9, FKTN, FMNL2, FMNL3, FMR1, FNBP1L, FNDC3A, FNIP1,
FOXA1, FOXF2, FOXJ2, FOXJ3, FOXK2, FOXO3, FOXP1, FOXQ1, FOXRED2, FRMD4A, FRMD6, FRS2, FRYL, FUCA2, FURIN, FXR1, FYCO1, FZD3, FZD4, FZD6, G3BP1, G3BP2, GAB1, GABARAP, GABPB1,
GABRA1, GADD45B, GAK, GALK2, GALNT13, GALNT4, GAN, GAS1, GAS7, GATAD1, GATAD2B, GATD1, GBF1, GBP3, GCC2, GCNT3, GCNT4, GDAP1, GDF11, GDNF, GFAP, GHITM, GID4, GID8, GIGYF1,
GIMAP1-GIMAP5, GIMAP5, GIPC2, GIT2, GJA1, GK5, GLCE, GLE1, GLO1, GLUL, GMEB1, GMFB, GNB4, GNB5, GNPDA2, GNPTAB, GNS, GOLGA1, GOLGA3, GOLM1, GOLM2, GOPC, GOSR1, GP2, GPAM,
GPATCH2, GPATCH8, GPBP1, GPR107, GPR137B, GPR137C, GPR176, GPR180, GRAMD1A, GRB10, GRHL1, GRHL2, GRIN2A, GRK3, GSE1, GTPBP10, GTPBP4, GUCY1A1, H1-0, H2AZ2, H4C8, HABP4, HACD3, HADHB, HAUS6,
HAUS8, HBP1, HEATR5A, HECA, HECTD2, HEG1, HELZ2, HEY2, HIF1A, HIF1AN, HIP1R, HIPK2, HIPK3, HIVEP1, HIVEP2, HK1, HMGA2, HMGB3, HNRNPUL1, HNRNPUL2, HNRNPUL2-BSCL2, HOOK3, HOXA3, HOXB3, HP1BP3,
HPGD, HPS5, HSD17B11, HSPA13, HSPA4L, HSPA8, HTD2, HYCC2, ICMT, IER3IP1, IFIT5, IFNAR1, IFNAR2, IFNLR1, IGDCC3, IGF1R, IGF2, IGF2BP1, IGF2R, IGHMBP2, IKBIP, IKZF2, IL1RAP, ILF3, IMPDH1,
INHBB, INHBE, INO80D, INPP5F, INTS6, INTS6L, IP6K1, IPCEF1, IPO5, IPO8, IPO9, IQGAP1, IQSEC1, IQSEC2, IRAK2, IRF1, IRF2, IRF2BP2, IRF8, IRF9, IRX4, ITCH, ITFG1, ITGA11, ITGA4,
ITGB8, ITPKB, ITPR1, ITPRID2, ITPRIPL2, JAK1, JAKMIP1, JCAD, JOSD1, JPT1, JPT2, JRK, JUNB, KAT6A, KATNAL1, KBTBD2, KBTBD6, KCNJ10, KCNJ8, KCTD10, KCTD20, KDM1B, KDM2A, KDM5B, KDM6B,
KEAP1, KHNYN, KIAA0513, KIAA1191, KIAA1671, KIF13A, KIF14, KIF16B, KIF1A, KIF1B, KIF23, KIF3B, KIF5A, KIT, KLF10, KLF11, KLF3, KLHDC10, KLHL12, KLHL15, KLHL2, KLHL20, KLHL21, KLHL24, KLHL28,
KLHL42, KMT2A, KMT2B, KMT2C, KMT5B, KPNA1, KPNA5, LAMC1, LAMP1, LAMP2, LAMP3, LAMTOR1, LAMTOR5, LAPTM4A, LARP1, LARP1B, LARP4, LARP4B, LASP1, LATS2, LCLAT1, LCOR, LCORL, LDAF1, LDLR,
LDLRAD3, LDLRAP1, LETMD1, LGALSL, LIF, LIMA1, LIMD1, LIMK1, LIN52, LIN7C, LNPEP, LNX2, LONP2, LPCAT2, LPGAT1, LRATD2, LRCH1, LRIG1, LRP6, LRPAP1, LRPPRC, LRRC57, LRRC58, LSM14B, LTBP2,
LTV1, LUC7L, LUC7L2, LUZP1, LYPD6, LYSMD3, LZIC, M6PR, MAB21L1, MAK16, MAL2, MALT1, MAML1, MAML3, MAN1C1, MAP1B, MAP3K1, MAP3K12, MAP3K14, MAP3K2, MAP3K20, MAP3K3, MAP3K5, MAP3K7, MAP3K9,
MAP4, MAP4K4, MAP7, MAPK1, MAPK6, MAPK8, MAPKAPK2, MAPRE1, MAPRE3, MARCHF5, MARCHF8, MARK2, MASTL, MAT2A, MAT2B, MATCAP2, MBD2, MBD4, MBNL1, MBNL3, MBOAT2, MCC, MCCC2, MCL1, MCM3,
MCM7, MCPH1, MDFIC, MDM4, MECP2, MED12L, MED14, MED17, MED9, MEF2A, MEGF9, METTL14, METTL3, METTL4, MEX3D, MFAP3L, MFF, MFSD8, MGA, MGAT4A, MGST1, MID1, MIDN, MIER2, MIER3,
MIGA1, MIGA2, MIMS1, MINDY2, MINK1, MIOS, MKLN1, MKNK2, MKRN1, MKRN3, MLLT1, MLLT10, MLLT6, MLXIP, MMD, MME, MMP14, MMP2, MMP3, MNT, MOB1B, MON2, MORF4L1, MOSMO, MOSPD2,
MPDU1, MPZL1, MPZL2, MRE11, MRI1, MRPL10, MRPL17, MRPL19, MRPL24, MRPL43, MRPS16, MRPS25, MRTFB, MSANTD4, MSL1, MSMO1, MSTO1, MTERF4, MTF1, MTFR2, MTHFR, MTMR3, MTMR4, MTPAP, MTPN,
MTUS1, MVK, MXD1, MXI1, MYB, MYBL1, MYCN, MYH10, MYL12B, MYLK, MYNN, MYO1C, MYO9A, MYT1L, N4BP1, NAA25, NAA30, NAA40, NAA50, NAB1, NABP1, NACC2, NAGK, NAGPA, NAV2,
NBEA, NBEAL2, NBL1, NCEH1, NCKAP5, NCOA3, NCOA7, NCR3LG1, NDEL1, NDUFAF3, NECAP1, NECTIN1, NEDD4, NEDD4L, NEFH, NEO1, NETO2, NF2, NFAT5, NFATC2IP, NFIA, NFIB, NFIC, NFYA, NHSL3,
NIBAN1, NICN1, NIN, NIPA1, NIPAL1, NKIRAS1, NLGN2, NNAT, NNT, NOB1, NOVA1, NPAS2, NPAT, NPC2, NPEPPS, NPHP3, NPLOC4, NPM1, NPTX1, NPTXR, NR1D2, NR2C2, NR2F2, NR3C1, NR4A2,
NR4A3, NRBP1, NREP, NRIP1, NRP2, NSD2, NSL1, NT5E, NTM, NTN4, NUAK1, NUDT11, NUDT16, NUFIP2, NUP160, NUP43, NUP62, NXF1, NXPE3, OCRL, OGA, OGT, OLIG1, OPN3, ORAI1,
ORMDL3, OSR2, OSTM1, OTUD4, OTUD7B, OTULIN, OTX1, OXR1, P2RX4, PAFAH1B1, PAFAH1B2, PAK2, PALLD, PALM, PALM2AKAP2, PALS1, PAM, PAN3, PANK3, PAPOLA, PARD6B, PARP1, PAX6, PBK, PBRM1,
PBX3, PCDHAC1, PCMTD1, PDCD1LG2, PDCD4, PDCD6-AHRR, PDE3B, PDGFB, PDGFRA, PDPN, PDPR, PDRG1, PDS5A, PDZD11, PEAK1, PECAM1, PER1, PEX5L, PFKFB3, PFKP, PFN2, PGAP1, PGAP6, PGM2L1, PGM5,
PGP, PHACTR2, PHACTR4, PHC3, PHF1, PHF14, PHF2, PHF23, PHF6, PHIP, PHLPP2, PHTF2, PI4K2A, PIGA, PIGM, PIGS, PIK3C2A, PIK3CB, PIK3R1, PIKFYVE, PIP4K2A, PIP4P1, PKD1, PKD2, PKIA,
PKMYT1, PKN2, PKNOX1, PLAG1, PLAGL2, PLCB1, PLD1, PLEKHA3, PLEKHO2, PLPP3, PLSCR4, PLXNA1, PLXNA2, PNKD, PNPLA3, POC1B-GALNT4, POFUT1, POGK, POGLUT3, POGZ, POLE3, POLE4, POLK, POLQ, POLR1A,
POLR3G, POLR3H, PON2, POU2F1, PPARA, PPIG, PPM1L, PPP1R12B, PPP1R15B, PPP1R16B, PPP1R21, PPP1R26, PPP1R3B, PPP1R9A, PPP1R9B, PPP2R2A, PPP3CA, PPP3R1, PPP6C, PPP6R2, PPP6R3, PREX1, PRKAA1, PRKAB2, PRKACB,
PRKAR1A, PRKAR2B, PRKCB, PRNP, PROSER3, PROX1, PRPF4, PRPF40A, PRR14L, PRR15, PRRC2C, PRRG1, PRRG4, PRRT3, PRRX1, PRSS23, PSD, PSD3, PSIP1, PSMB2, PSME4, PTAR1, PTDSS1, PTEN, PTGES3,
PTGFRN, PTK2, PTP4A1, PTP4A2, PTPDC1, PTPN3, PTPN4, PTPN9, PTPRD, PTPRG, PTPRT, PUDP, PURA, PURB, PXDN, PXK, PXYLP1, QDPR, QKI, QNG1, QSER1, R3HDM1, RAB10, RAB11A, RAB11FIP1,
RAB11FIP4, RAB11FIP5, RAB12, RAB22A, RAB23, RAB35, RAB3B, RAB5B, RAB5C, RAB8A, RAB8B, RABGAP1, RABGAP1L, RACGAP1, RAD18, RAD23B, RAI14, RALGDS, RAN, RAP2C, RAPGEF2, RAPGEF5, RASAL2, RASD1, RASGEF1A,
RASGRF2, RASL11B, RASSF2, RB1, RBAK, RBBP6, RBBP7, RBFOX1, RBL1, RBL2, RBM12B, RBM20, RBM25, RBM47, RBM8A, RBSN, RC3H2, RCAN1, RCAN3, RCCD1, RCHY1, RDH11, RDX, RECK, REEP1,
REEP3, REEP5, RELL1, REPIN1, REST, RETREG3, REV3L, RFX3, RGL1, RGMB, RGS4, RHOC, RIC8A, RIT1, RLIM, RNASEH2B, RNASEL, RND3, RNF128, RNF141, RNF145, RNF149, RNF150, RNF216, RNF217,
RNF31, RNF38, RNF6, RNH1, RNMT, RO60, ROCK2, RORA, RORB, RORC, RPA2, RPL13A, RPL17-C18orf32, RPL27A, RPL37, RPL37A, RPN1, RPP14, RPRD1B, RPRD2, RPS6KA2, RPS6KA3, RPS6KA5, RRAGD, RRM1,
RRM2, RRN3, RRP1B, RSBN1, RSBN1L, RSF1, RSL1D1, RSRP1, RTL6, RTL8A, RTN1, RTN2, RUBCN, RUFY2, RUNDC1, RUNX3, S100A4, S1PR1, SACM1L, SACS, SAMD12, SAMD8, SAMD9L, SAMTOR, SAP30BP,
SAR1B, SASH1, SATB2, SC5D, SCAMP2, SCAMP5, SCLY, SCML2, SCN1A, SCP2, SDC1, SDC2, SDHAF2, SEC16A, SEC22C, SEC23A, SEC23IP, SECISBP2L, SELENOI, SEMA3C, SEMA4B, SEMA7A, SENP1, SEPTIN2, SEPTIN9,
SERINC1, SERP1, SERPINE1, SERTAD2, SESN2, SESN3, SET, SETD5, SETD7, SFMBT1, SFT2D1, SFT2D2, SFXN5, SGK3, SGMS1, SGSM2, SGTB, SH2B3, SH3BGRL2, SH3BP5, SH3GLB1, SH3PXD2A, SHANK2, SHCBP1, SHMT2,
SHOC2, SHTN1, SIK1, SIKE1, SIN3B, SIRPA, SIX4, SKA2, SKI, SKIDA1, SKIL, SLAIN1, SLAIN2, SLC10A7, SLC16A10, SLC16A14, SLC16A9, SLC17A5, SLC17A7, SLC1A2, SLC22A23, SLC22A5, SLC24A3, SLC25A12, SLC25A23,
SLC25A36, SLC25A39, SLC25A44, SLC29A2, SLC2A3, SLC2A4, SLC2A4RG, SLC30A10, SLC30A7, SLC35B1, SLC35B4, SLC35D1, SLC35E1, SLC35F5, SLC36A1, SLC38A1, SLC39A6, SLC40A1, SLC41A1, SLC43A3, SLC45A4, SLC46A1, SLC46A3, SLC4A7, SLC50A1,
SLC5A3, SLC60A2, SLC67A2, SLC6A1, SLC6A8, SLC7A1, SLC7A11, SLC7A5, SLF2, SLK, SLMAP, SLTM, SMAD4, SMAD5, SMAD6, SMAD7, SMARCC2, SMCR8, SMG1, SMNDC1, SMOC1, SMOC2, SMYD2, SNIP1, SNPH,
SNRK, SNTB2, SNX11, SNX12, SNX16, SNX5, SNX9, SOBP, SOCS5, SOCS6, SOCS7, SOD2, SON, SOS1, SOWAHC, SOX11, SOX12, SOX4, SOX5, SP1, SPARCL1, SPART, SPATA2, SPATA7, SPOPL,
SPRED1, SPRED2, SPRY4, SPRYD3, SPTBN1, SPTLC2, SPTY2D1, SQSTM1, SRCIN1, SREK1, SRFBP1, SRGAP1, SRPK1, SRPRB, SRPX, SRSF12, SRSF2, SRSF6, SRSF7, SRSF8, SRXN1, SSH1, SSH2, SSU72, SSX2IP,
ST3GAL2, STAG1, STARD10, STARD7, STAT3, STC1, STC2, STK11, STK17B, STK35, STK38, STK4, STK40, STOM, STX12, STX17, STX3, STX6, STXBP1, STYX, SUCLA2, SUCO, SUDS3, SUGP2, SUN1,
SUSD6, SVIL, SYAP1, SYBU, SYDE1, SYNE2, SYNJ2, SYNJ2BP, SYNM, SYT1, SYT11, SYT16, SYT17, TACC1, TADA2B, TAGAP, TANC1, TANC2, TAOK1, TAOK2, TASOR, TAX1BP1, TBC1D13, TBC1D17, TBC1D2,
TBC1D20, TBC1D2B, TBC1D9, TBCEL, TBL1X, TBL1XR1, TBX19, TBX3, TCF4, TCF7L1, TCIM, TEAD1, TENT5A, TENT5C, TERF2IP, TES, TET1, TET3, TEX2, TFAP2C, TFAP4, TGFB1I1, TGFBR2, TGOLN2, THAP1,
THBS1, THEM4, THRA, THSD4, THUMPD3, TIGAR, TIGD5, TIMM17A, TIMP2, TIMP3, TIPARP, TLCD3A, TLCD4, TLE4, TLL1, TLNRD1, TLR7, TM2D2, TMBIM6, TMCC1, TMEM109, TMEM121B, TMEM123, TMEM127, TMEM138,
TMEM167A, TMEM168, TMEM170B, TMEM181, TMEM200C, TMEM245, TMEM25, TMEM267, TMEM43, TMEM47, TMEM50A, TMEM50B, TMEM64, TMEM87B, TMEM9, TMEM9B, TMF1, TMOD2, TMOD3, TMPPE, TMT1A, TMX3, TNFAIP1, TNFRSF10B, TNFRSF10D,
TNFRSF11B, TNFRSF19, TNFRSF21, TNFRSF8, TNFSF10, TNFSF11, TNKS2, TNRC18, TNRC6A, TNRC6B, TNRC6C, TOB2, TOLLIP, TOM1L1, TOM1L2, TOMM70, TOPORS, TP53INP1, TP53RK, TPPP, TPRG1L, TPT1, TRAM2, TRAPPC10, TRAPPC14,
TRAPPC4, TRERF1, TRIB1, TRIM22, TRIM3, TRIM37, TRIM8, TRIOBP, TRIP10, TRIP11, TRIR, TRPS1, TSC1, TSC22D1, TSEN2, TSG101, TSKU, TSLIG2, TSN, TSPAN13, TSPAN9, TSPYL2, TTC9, TTL, TTPAL,
TTYH3, TUBB4A, TUBB4B, TUSC2, TVP23B, TWF1, TXLNA, TXNDC12, TXNDC9, TXNIP, U2SURP, UBA52, UBAP2L, UBC, UBE2B, UBE2F-SCLY, UBE2I, UBE2K, UBE2Q2, UBE2V2, UBE2W, UBE3A, UBE3C, UBN1, UBN2,
UBQLN4, UBR3, UBR5, UBTD2, UBTF, UBXN2A, UBXN7, UCHL1, UEVLD, UGCG, ULK1, UNC93B1, UNK, UNKL, URI1, USF1, USF2, USF3, USP28, USP3, USP31, USP32, USP46, USP6NL, VAMP3,
VANGL1, VCP, VCPKMT, VEGFA, VGLL3, VHL, VLDLR, VPS13A, VPS13C, VPS26A, VPS35, VPS50, WAC, WASF2, WDFY2, WDFY3, WDR1, WDR20, WDR26, WDR33, WDR37, WDR82, WEE1, WFS1, WIPF2,
WNK3, XPNPEP3, XPO4, XPO6, XPR1, XRCC2, XRN1, XRRA1, YES1, YME1L1, YOD1, YTHDF3, YWHAQ, YWHAZ, ZBED6, ZBTB16, ZBTB18, ZBTB33, ZBTB34, ZBTB37, ZBTB38, ZBTB4, ZBTB41, ZBTB47, ZBTB5,
ZBTB7A, ZBTB8A, ZC3H11A, ZC3H12C, ZC3H14, ZC3H15, ZCCHC24, ZCCHC3, ZDHHC1, ZDHHC17, ZDHHC20, ZDHHC9, ZFHX3, ZFHX4, ZFP36L2, ZFP91, ZFPM2, ZFYVE26, ZFYVE9, ZHX2, ZKSCAN1, ZKSCAN8, ZMYND11, ZNF12, ZNF134,
ZNF148, ZNF18, ZNF180, ZNF2, ZNF202, ZNF217, ZNF236, ZNF239, ZNF250, ZNF264, ZNF317, ZNF320, ZNF326, ZNF333, ZNF367, ZNF385A, ZNF417, ZNF443, ZNF445, ZNF468, ZNF496, ZNF512B, ZNF532, ZNF543, ZNF587,
ZNF597, ZNF622, ZNF627, ZNF652, ZNF696, ZNF697, ZNF704, ZNF711, ZNF714, ZNF717, ZNF746, ZNF772, ZNF791, ZNF799, ZNF800, ZNF805, ZNF827, ZNFX1, ZNHIT6, ZNRF3, ZRANB1, ZSCAN29, ZSWIM4, ZXDA, ZXDB

microRNA: hsa-miR-519c-3p
